Golgi to plasma membrane transport
Sus scrofa, Gene Ontology annotations

The directed movement of substances from the Golgi to the plasma membrane in transport vesicles that move from the trans-Golgi network to the plasma membrane. Golgi to plasma membrane transport precedes exocytosis.

Identifier: GO:0006893
Synonyms: Golgi to plasma membrane vesicle-mediated transport
Parent terms: is a post-Golgi vesicle-mediated transport; is a vesicle-mediated transport to the plasma membrane
Child terms with annotated genes: Golgi to plasma membrane protein transport (20); trans-Golgi to periciliary membrane compartment transport (1)
Aspect: biological process
Evidence codes: IBA biological aspect of ancestor; IEA electronic annotation; ISS sequence or structural similarity

Genes annotated directly (1):
- ARL3 (ADP ribosylation factor like GTPase 3): involved in, ISS

Genes annotated directly: involved in, IBA (6):
- LLGL2 (LLGL scribble cell polarity complex component 2)
- STXBP5 (syntaxin binding protein 5)
- EXOC8 (exocyst complex component 8)
- GGA3 (golgi associated, gamma adaptin ear containing, ARF binding protein 3)
- STXBP5L (syntaxin binding protein 5L)
- EXOC1 (exocyst complex component 1)

Genes annotated directly: involved in, IEA (10):
- EXOC6 (exocyst complex component 6)
- EXOC4 (exocyst complex component 4)
- EXOC2 (exocyst complex component 2)
- SEC16A (SEC16 homolog A, endoplasmic reticulum export factor)
- VPS35L (VPS35 endosomal protein sorting factor like)
- COMMD1 (copper metabolism domain containing 1)
- CCDC22 (coiled-coil domain containing 22)
- EXOC6B (exocyst complex component 6B)
- RAB13 (RAB13, member RAS oncogene family)
- GGA1 (golgi associated, gamma adaptin ear containing, ARF binding protein 1)

Genes annotated directly: involved in, IBA; IEA (4):
ARFGEF2, CCDC93, RABEP1, GGA2

Further genes annotated to more specific terms (19):
- PREPL (prolyl endopeptidase like)
- RAB26 (RAB26, member RAS oncogene family)
- GOLGA7 (golgin A7)
- GOLPH3L (golgi phosphoprotein 3 like)
- VAMP7 (vesicle associated membrane protein 7)
- NSF (N-ethylmaleimide sensitive factor, vesicle fusing ATPase)
- KRT18 (keratin 18)
- RAB34 (RAB34, member RAS oncogene family)
- GOLGA4 (golgin A4)
- ANK3 (ankyrin 3)
- CEP19 (centrosomal protein 19)
- OPTN (optineurin)
- SPTBN1 (spectrin beta, non-erythrocytic 1)
- SYS1 (SYS1 golgi trafficking protein)
- RAB11FIP3 (RAB11 family interacting protein 3)
- BLZF1 (basic leucine zipper nuclear factor 1)
- VAMP5 (vesicle associated membrane protein 5)
- PHAF1 (phagosome assembly factor 1)
- ARFRP1 (ADP ribosylation factor related protein 1)
